Organism: Mus musculus
Source: Alliance of Genome Resources disease annotations
Evidence codes: IEA electronic annotation

Associated genes (1):
- Col6a2 (collagen, type VI, alpha 2): implicated via orthology, IEA based on COL6A2 (Hsa)

Disease: Bethlem myopathy 1B
A Bethlem myopathy that has material basis in heterozygous, compound heterozygous, or homozygous mutation in the COL6A2 gene on chromosome 21q22.
Identifier: DOID:0061199
Synonyms: BTHLM1B
Parent terms: is a Bethlem myopathy; is a autosomal dominant disease; is a autosomal recessive disease
